congenital disorder of glycosylation Ic
Caenorhabditis elegans, Alliance of Genome Resources disease annotations

A congenital disorder of glycosylation I that is characterized by psychomotor retardation with delayed walking and speech, hypotonia, seizures, and sometimes protein-losing enteropathy and has material basis in homozygous or compound heterozygous mutation in the ALG6 gene on chromosome 1p31.

Identifier: DOID:0080555
Synonyms: ALG6-CONGENITAL DISORDER OF GLYCOSYLATION 1C; ALG6-RELATED CONDITION; carbohydrate-deficient glycoprotein syndrome type I, with deficient glycosylation of dolichol-linked oligosaccharide; carbohydrate-deficient glycoprotein syndrome type V; CDG1C; CDG Ic
Parent terms: is a congenital disorder of glycosylation type I; is a autosomal recessive disease
Evidence codes: IEA electronic annotation

Associated genes (1):
- algn-6 (putative dolichyl pyrophosphate Man9GlcNAc2 alpha-1,3-glucosyltransferase): implicated via orthology, IEA based on ALG6 (Hsa)
